Organism: Homo sapiens
Source: DisGeNET, all sources
Class: Pathologic Function

Score 0.3 or more (7):
GRK2, SLC31A1, GPX4, LIF, UBE2N, PARG, LCMT1

Disease: Embryo Disintegration
UMLS: C1136082
